Organism: Macaca mulatta
Source: Gene Ontology annotations
Aspect: biological process
Evidence codes: IEA electronic annotation

Genes annotated directly: involved in, IEA (4):
NTNG2, NLGN2, CRK, NLGN1

Further genes annotated to more specific terms (9):
NRXN3 SHANK3 ZDHHC12 NRXN1 RELN C1QL2 CSMD2 C1QL3 NRXN2

GO term: postsynaptic specialization assembly
The aggregation, arrangement and bonding together of a set of components to form a postsynaptic specialization, a region that lies adjacent to the cytoplasmic face of the postsynaptic membrane.
Identifier: GO:0098698
Parent terms: is a organelle assembly; is a postsynaptic specialization organization; part of postsynapse assembly
Child terms with annotated genes: postsynaptic density assembly (10)
